Pathway: eumelanin biosynthesis
Species: Homo sapiens
Database: Biocyc, Enrichment Map gene sets
Identifier: PWY-6498

Genes (4):
TYR TYRP1 TRPC1 DCT
